Heteromys adspersus: curated Gene Ontology annotations
Source: UniProt-GOA
Evidence codes: ISS sequence or structural similarity

mitochondrial inner membrane (cellular component, GO:0005743)
- MT-CYB (Cytochrome b): located in, ISS
